# Epen_67, allen brain

Organism: Homo sapiens
Source: Human Reference Atlas ASCT+B tables
Organ: allen brain
References: Siletti, Kimberly et al. 2022. "Transcriptomic diversity of cell types across the adult human brain." bioRxiv. https://doi.org/10.1101/2022.10.12.511898; https://doi.org/10.1101/2022.10.12.511898

Gene markers (3):
- ADGRD2 (adhesion G protein-coupled receptor D2)
- DTHD1 (death domain containing 1)
- OBI1-AS1 (OBI1 antisense RNA 1)

Located in: gray matter of hindbrain
